Progressive cerebellar ataxia
Homo sapiens, DisGeNET, all sources

UMLS: C0393525
Class: Disease or Syndrome

Score 0.3 or more (1):
- EIF2B5 (eukaryotic translation initiation factor 2B subunit epsilon)

Score 0.1 to 0.3 (98):
- CACNA1A (calcium voltage-gated channel subunit alpha1 A)
- COQ8A (coenzyme Q8A)
- PRNP (prion protein (Kanno blood group))
- ATXN1 (ataxin 1)
- ATM (ATM serine/threonine kinase)
- ATN1 (atrophin 1)
- KCND3 (potassium voltage-gated channel subfamily D member 3)
- MRE11 (MRE11 double strand break repair nuclease)
- ATXN7 (ataxin 7)
- ATXN8OS (ATXN8 opposite strand lncRNA)
- SPTBN2 (spectrin beta, non-erythrocytic 2)
- SQSTM1 (sequestosome 1)
- SACS (sacsin molecular chaperone)
- TBK1 (TANK binding kinase 1)
- ANO10 (anoctamin 10)
- DARS2 (aspartyl-tRNA synthetase 2, mitochondrial)
- TTBK2 (tau tubulin kinase 2)
- AUH (AU RNA binding methylglutaconyl-CoA hydratase)
- CA8 (carbonic anhydrase 8 (inactive))
- ERCC8 (ERCC excision repair 8, CSA ubiquitin ligase complex subunit)
- CLCN4 (Cl-/H+ antiporter 4)
- TPP1 (tripeptidyl peptidase 1)
- COX15 (cytochrome c oxidase assembly factor COX15)
- ECHS1 (enoyl-CoA hydratase, short chain 1)
- EEF2 (eukaryotic translation elongation factor 2)
- FUS (FUS DNA/RNA binding protein)
- GJB1 (gap junction protein beta 1)
- GLS (glutaminase)
- HTT (huntingtin)
- KARS1 (lysyl-tRNA synthetase 1)
- KCNC3 (potassium voltage-gated channel subfamily C member 3)
- ATXN3 (ataxin 3)
- MME (membrane metalloendopeptidase)
- MT-TE (mitochondrially encoded tRNA glutamic acid)
- MVK (mevalonate kinase)
- NDUFA2 (NADH:ubiquinone oxidoreductase subunit A2)
- COXFA4 (cytochrome c oxidase associated subunit FA4)
- NDUFA9 (NADH:ubiquinone oxidoreductase subunit A9)
- NDUFA10 (NADH:ubiquinone oxidoreductase subunit A10)
- NDUFS1 (NADH:ubiquinone oxidoreductase core subunit S1)
- NDUFS2 (NADH:ubiquinone oxidoreductase core subunit S2)
- NDUFS3 (NADH:ubiquinone oxidoreductase core subunit S3)
- NDUFV1 (NADH:ubiquinone oxidoreductase core subunit V1)
- NDUFS4 (NADH:ubiquinone oxidoreductase subunit S4)
- NDUFS8 (NADH:ubiquinone oxidoreductase core subunit S8)
- NDUFV2 (NADH:ubiquinone oxidoreductase core subunit V2)
- PDHA1 (pyruvate dehydrogenase E1 subunit alpha 1)
- PDYN (prodynorphin)
- PEX6 (peroxisomal biogenesis factor 6)
- PEX10 (peroxisomal biogenesis factor 10)
- PPP2R2B (protein phosphatase 2 regulatory subunit Bbeta)
- PRKCG (protein kinase C gamma)
- RFC1 (replication factor C subunit 1)
- ATXN2 (ataxin 2)
- SDHA (succinate dehydrogenase complex flavoprotein subunit A)
- ELOVL4 (ELOVL fatty acid elongase 4)
- SURF1 (SURF1 cytochrome c oxidase assembly factor)
- VCP (valosin containing protein)
- WFS1 (wolframin ER transmembrane glycoprotein)
- SLC25A15 (solute carrier family 25 member 15)
- DKK1 (dickkopf Wnt signaling pathway inhibitor 1)
- SYNE1 (spectrin repeat containing nuclear envelope protein 1)
- ATP13A2 (ATPase cation transporting 13A2)
- TARDBP (TAR DNA binding protein)
- ATP6V0A2 (ATPase H+ transporting V0 subunit a2)
- ATXN10 (ataxin 10)
- COQ2 (coenzyme Q2, polyprenyltransferase)
- NDUFA13 (NADH:ubiquinone oxidoreductase subunit A13)
- TACO1 (translational activator of cytochrome c oxidase I)
- LIPT1 (lipoyltransferase 1)
- MTPAP (mitochondrial poly(A) polymerase)
- MSTO1 (misato mitochondrial distribution and morphology regulator 1)
- FOXRED1 (FAD dependent oxidoreductase domain containing 1)
- NDUFA12 (NADH:ubiquinone oxidoreductase subunit A12)
- PRDM8 (PR/SET domain 8)
- GJC2 (gap junction protein gamma 2)
- SNX14 (sorting nexin 14)
- SCYL1 (SCY1 like pseudokinase 1)
- GBA2 (glucosylceramidase beta 2)
- OVOL2 (ovo like zinc finger 2)
- IRF2BPL (interferon regulatory factor 2 binding protein like)
- NDUFAF5 (NADH:ubiquinone oxidoreductase complex assembly factor 5)
- SLC52A2 (solute carrier family 52 member 2)
- SLC19A3 (solute carrier family 19 member 3)
- NDUFAF2 (NADH:ubiquinone oxidoreductase complex assembly factor 2)
- MGME1 (mitochondrial genome maintenance exonuclease 1)
- MARS2 (methionyl-tRNA synthetase 2, mitochondrial)
- MTFMT (mitochondrial methionyl-tRNA formyltransferase)
- NDUFAF6 (NADH:ubiquinone oxidoreductase complex assembly factor 6)
- KCTD7 (potassium channel tetramerization domain containing 7)
- C11orf65 (chromosome 11 open reading frame 65)
- C9orf72 (C9orf72-SMCR8 complex subunit)
- TMEM240 (transmembrane protein 240)
- TGM6 (transglutaminase 6)
- NDUFS7 (NADH:ubiquinone oxidoreductase core subunit S7)
- CHCHD10 (coiled-coil-helix-coiled-coil-helix domain containing 10)
- ATXN8 (ataxin 8)
- PET100 (PET100 cytochrome c oxidase chaperone)

Score below 0.1, mostly text-mined (37):
ITPR1, FXN, TBP, SETX, GFAP, AFG3L2, APTX, AFP, ATP2B3, BRAF, CNTN1, CSTB, FGF14, FOLR1, GRID2, MECP2, POLG, SLC1A3, SPTBN1, SYN1, TSC1, XRCC1, AIFM1, GOSR2, KIAA0586,
PITRM1, KIF1C, PNKP, NFASC, PMPCA, MTCL1, PLEKHG4, IL37, SEPSECS, TWNK, ZNF106, LAMA1
